# ZNF580 (zinc finger protein 580)

Organism: Homo sapiens
Source: ChEA3, GTEx co-expression library
Content: the 300 genes whose expression follows the factor's most closely across GTEx samples

Co-expressed genes (300):
NME3, USP20, RING1, RNASEH2C, MZF1, EBF4, FAAP20, DTX3, ATN1, MED22, RAB11B, CABIN1, TMEM8B, RXRB, BBS1, EXOC7, TCTA, ARMCX2, TMEM129, LINC01089, ANKS3, ZNF135, CD2BP2, SH2B1, WDR6,
LINC01278, LTBP3, ARMCX4, LZTR1, RTEL1, SPACA6, TCF25, LUC7L, ZSCAN18, EOLA1-DT, CIRBP, ZNF76, LRRC14, PYGO2, WBP1, CUTA, PCED1A, WDR73, RIC3, MANBAL, ZNF10, CFAP410, ING4, ARL6IP4, ZNF512,
GHDC, RAB36, RABAC1, SARM1, ZNF154, FBXL15, TMED4, ZNF444, P3H3, ZNF585B, RBM10, PBX2, CHD3, MBD6, YJU2B, FBXL9P, SELENOM, RUSF1, PATZ1, ZNF226, MTA1, EOLA2-DT, INPPL1, MSANTD2, B3GNT9,
ZNF862, RAD51-AS1, ZNF517, MAGED2, PIGQ, LYPLA1, ZMAT1, ZBTB4, FOXO6, RTL5, MARCHF9, RAD23B, RGL2, TMEM234, CCDC57, MUS81, VPS11, CLPX, ZC4H2, NXF1, NSUN5P1, PSMA3-AS1, ARFGAP1, TUBGCP6, OTUD5,
RTL8A, RANBP3, LINC00665, LINC01586, TNRC18, RMST, ZNF37BP, RHOT2, NAT9, MAPK6, ZNF83, TTC14, WDR13, NTN5, SOX12, CHLSN, FKBP2, ZNF767P, CELF6, PHC1, P4HTM, EME2, U2AF1L4, CCNL2, ZNF875,
SMPD4, POFUT2, AAAS, CLK2, MTCH1, NME4, LINC00896, COG7, ZNF414, ZNF540, FAM50A, SNRNP70, VTA1, UBE2I, MPPED2, STRN, EXD3, DDX17, FAM120AOS, OSGEP, ZBTB43, VPS28, ITCH, ZSCAN26, PBXIP1,
SLC25A27, PRR14, TNRC6A, ITFG2, CDRT4, CDK9, MECP2, PRAF2, RHPN1, SUPT7L, TRMT61A, DPP7, CTBP1, COQ8B, TMEM80, CPSF7, SLC26A11, TRIM52, GNB3, EMC10, GNAS, ING5, PPP2R2A, CDIPT, KLHL22,
MXD4, PLXNB1, SLC75A1, TMEM175, SNHG19, SMAD9, ZW10, TIA1, ZMIZ2, MAN2C1, VPS26A, ZNF248, FHIP2B, HEMK1, CDK5RAP3, TRAPPC8, FIZ1, PLXNA3, NPEPL1, ZNF790-AS1, LINC02021, CHKB, WAPL, NPDC1, ZNF211,
MED13, NUMBL, MBTPS1, PNISR, TCEAL3, NT5C3B, HSF4, PPOX, POGZ, CTBP2, ABCC10, CACNA1H, KLF3-AS1, NAA15, FAM86B1, SAFB2, DPM3, RAB34, AHSA2P, MRNIP, C10orf95-AS1, CPQ, MYL6, ZNF182, MHENCR,
IFT140, TRMT10B, EFL1, TMEM147-AS1, ZNF133, IDUA, CROCCP3, WWTR1-AS1, ZNF780B, RGL3, CETN2, LINC01266, ZNF500, GPRASP1, CBY1, LZTS2, ARHGEF17, MTPAP, CD27-AS1, ZNF606, SLC39A13, AIP, MAN1C1, ARHGEF25, SGSM2,
DR1, LENG8, GATD1, FAM219B, TSPYL3, ZNF251, CREB3, CUL2, ZNF559, CCND2-AS1, ASB16-AS1, UNC119B, WWP1, VPS39, NAA50, SYNGAP1, TTC8, CUL7, WDR19, PNKP, PI4KB, SDC2, MTCH2, PEF1, CCDC47,
BCL9, OGFOD3, ARRDC1-AS1, QTRT1, OTOS, FAM3A, GFOD3P, ZNF439, DPH7, PHF21B, TMEM50B, SYNE4, FCSK, PLPPR2, TMEM222, PREP, MAGEF1, JMJD8, WFS1, KCNC3, SLC25A6, PRANCR, TXNDC15, TTC28-AS1, ZRANB2
